Phenotype: Wolff-Parkinson-White syndrome
Species: Homo sapiens
Database: Human Phenotype Ontology gene annotations
Description: A disorder of the cardiac conduction system of the heart characterized by ventricular preexcitation due to the presence of an abnormal accessory atrioventricular electrical conduction pathway.
Identifier: HP:0001716
Parent terms: is a Ventricular preexcitation

Genes with this phenotype in their diseases (37):
- BMP2 (bone morphogenetic protein 2): 20p12.3 microdeletion syndrome (ORPHA:261295, frequent)
- PRKAG2 (protein kinase AMP-activated non-catalytic subunit gamma 2): hypertrophic cardiomyopathy 6 (OMIM:600858, 2/5); Wolff-Parkinson-White syndrome (OMIM:194200, 35/35)
- MT-ND6 (mitochondrially encoded NADH dehydrogenase 6): MELAS syndrome (OMIM:540000); MELAS (ORPHA:550, occasional)
- IFNG (interferon gamma): tuberous sclerosis 2 (OMIM:613254)
- GTPBP3 (GTP binding protein 3, mitochondrial): Combined oxidative phosphorylation defect type 23 (ORPHA:444013, occasional)
- MT-TW (mitochondrially encoded tRNA tryptophan): MELAS syndrome (OMIM:540000); MELAS (ORPHA:550, occasional)
- MT-CO2 (mitochondrially encoded cytochrome c oxidase II): MELAS syndrome (OMIM:540000); MELAS (ORPHA:550, occasional)
- MT-CYB (mitochondrially encoded cytochrome b): MELAS syndrome (OMIM:540000); Histiocytoid cardiomyopathy (ORPHA:137675, occasional)
- MT-TS2 (mitochondrially encoded tRNA serine 2 (AGU/C)): MELAS syndrome (OMIM:540000); MELAS (ORPHA:550, occasional)
- MT-TK (mitochondrially encoded tRNA lysine): MELAS syndrome (OMIM:540000)
- MT-TF (mitochondrially encoded tRNA phenylalanine): MELAS syndrome (OMIM:540000); MELAS (ORPHA:550, occasional)
- TSC2 (TSC complex subunit 2): tuberous sclerosis 2 (OMIM:613254)
- MT-TL2 (mitochondrially encoded tRNA leucine 2 (CUN)): MELAS syndrome (OMIM:540000)
- MT-CO1 (mitochondrially encoded cytochrome c oxidase I): MELAS syndrome (OMIM:540000); MELAS (ORPHA:550, occasional)
- MTFMT (mitochondrial methionyl-tRNA formyltransferase): combined oxidative phosphorylation defect type 15 (OMIM:614947, 2/3)
- MT-TC (mitochondrially encoded tRNA cysteine): MELAS syndrome (OMIM:540000)
- MRPS14 (mitochondrial ribosomal protein S14): combined oxidative phosphorylation deficiency 38 (OMIM:618378, 1/1)
- TSC1 (TSC complex subunit 1): tuberous sclerosis 1 (OMIM:191100)
- TNNI3 (troponin I3, cardiac type): hypertrophic cardiomyopathy 7 (OMIM:613690, 3/6)
- MT-TS1 (mitochondrially encoded tRNA serine 1 (UCN)): MELAS syndrome (OMIM:540000); MELAS (ORPHA:550, occasional)
- MT-ND5 (mitochondrially encoded NADH dehydrogenase 5): MELAS syndrome (OMIM:540000); MELAS (ORPHA:550, occasional)
- MT-TL1 (mitochondrially encoded tRNA leucine 1 (UUA/G)): MELAS syndrome (OMIM:540000); MELAS (ORPHA:550, occasional)
- MT-ND1 (mitochondrially encoded NADH dehydrogenase 1): MELAS syndrome (OMIM:540000); MELAS (ORPHA:550, occasional)
- NDUFAF1 (NADH:ubiquinone oxidoreductase complex assembly factor 1): mitochondrial complex I deficiency, nuclear type 11 (OMIM:618234, 1/1)
- MTO1 (mitochondrial tRNA translation optimization 1): Mitochondrial hypertrophic cardiomyopathy with lactic acidosis due to MTO1 deficiency (ORPHA:314637, occasional)
- MT-CO3 (mitochondrially encoded cytochrome c oxidase III): MELAS syndrome (OMIM:540000); MELAS (ORPHA:550, occasional)
- MT-TV (mitochondrially encoded tRNA valine): MELAS syndrome (OMIM:540000)
- MT-ND4 (mitochondrially encoded NADH dehydrogenase 4): MELAS (ORPHA:550, occasional)
- LAMP2 (lysosome associated membrane protein 2): Danon disease (OMIM:300257, 1/2); Danon disease (ORPHA:34587, frequent)
- ATP1A3 (ATPase Na+/K+ transporting subunit alpha 3): cerebellar ataxia-areflexia-pes cavus-optic atrophy-sensorineural hearing loss syndrome (OMIM:601338, 1/10)
- TCAP (titin-cap): hypertrophic cardiomyopathy 25 (OMIM:607487, 1/2)
- JAG2 (jagged canonical Notch ligand 2): muscular dystrophy, limb-girdle, autosomal recessive 27 (OMIM:619566, 1/23)
- MT-TH (mitochondrially encoded tRNA histidine): MELAS syndrome (OMIM:540000); MELAS (ORPHA:550, occasional)
- COX18 (cytochrome c oxidase assembly factor COX18): mitochondrial complex IV deficiency nuclear type 25 (OMIM:621487, 1/1)
- MT-TQ (mitochondrially encoded tRNA glutamine): MELAS syndrome (OMIM:540000); MELAS (ORPHA:550, occasional)
- GAA (alpha glucosidase): glycogen storage disease II (OMIM:232300)
- FNIP1 (folliculin interacting protein 1): immunodeficiency 93 and hypertrophic cardiomyopathy (OMIM:619705, 2/3)
